GO term: purine nucleoside catabolic process
Species: Mus musculus
Database: Gene Ontology annotations
Description: The chemical reactions and pathways resulting in the breakdown of purine nucleoside, one of a family of organic molecules consisting of a purine base covalently bonded to a sugar ribose (a ribonucleoside) or deoxyribose (a deoxyribonucleoside).
Identifier: GO:0006152
Synonyms: purine nucleoside breakdown; purine nucleoside catabolism; purine nucleoside degradation
Parent terms: is a nucleoside catabolic process; is a purine nucleoside metabolic process; is a purine-containing compound catabolic process
Child terms with annotated genes: purine deoxyribonucleoside catabolic process (7); purine ribonucleoside catabolic process (9)
Aspect: biological process
Evidence codes: IEA electronic annotation; ISO sequence orthology; ISS sequence or structural similarity

Genes annotated directly (1):
- Nudt1 (nudix hydrolase 1): involved in, ISS; IEA; ISO

Further genes annotated to more specific terms (10):
Ada, Enpp4, Gda, Mapda, Pnp, Pnp2, Uox, Urad, Urah, Xdh
